Gene set: Atelosteogenesis
Species: Homo sapiens
Database: Harmonizome dataset DisGeNET Gene-Disease Associations
Description: OMIM mapping confirmed by DO. [SN]. (Human Disease Ontology, DOID_0050648)
Link: https://www.disgenet.org/browser/0/1/0/C1850554
Set type: disease
Association: gene-disease associations curated from genetic association studies
Measurement: genetic association by data aggregation from genome-wide association and other genetic association studies

Genes (7):
ACTB ANXA5 COL11A2 DOCK11 FLNB PARP1 SLC26A2
